# Galactose metabolism

Organism: Saccharomyces cerevisiae
Source: YeastEnrichr library KEGG 2019
Set type: genes taking part in a curated pathway

Genes (22):
IMA2, GAL7, PGM2, GAL1, GAL3, GLK1, PGM1, UGP1, MAL32, MAL12, IMA3, PRM15, HXK2, IMA5, SUC2, PFK2, PFK1, EMI2, GAL10, IMA1, IMA4, HXK1
